# late endosome to lysosome transport

Organism: Danio rerio
Source: ZFIN single-gene phenotypes, by affected structure or process
Aspect: biological process

The directed movement of substances from late endosome to lysosome.

Genes whose perturbation gives this phenotype (1):
- mcoln1a (mucolipin TRP cation channel 1a): (decreased occurrence) mcoln1a<hkz13/hkz13>; hkz04tTg ZDB-PUB-190322-16

Identifier: GO:1902774
Parent terms: is a lysosomal transport
